RPS13
Homo sapiens, miEAA, miRTarBase mature

microRNAs (3):
hsa-let-7a-5p, hsa-miR-218-5p, hsa-let-7c-5p
